Organism: Homo sapiens
Source: ChEA3 tissue library, skin
Content: genes co-expressed with the factor in samples of this tissue

Co-expressed genes (300):
KMT2C, SMG1, UTRN, MYCBP2, SMG1P1, NOTCH2NLA, VPS13D, CEP350, KMT2A, HERC1, MACF1, NKTR, TIGD1, SYNE2, BLTP1, BIRC6, AKAP13, RALGAPA1, SMG1P3, ITPR2, USP34, ANKHD1, TAOK1, MON2, NIPBL,
AKAP9, PCM1, SPG11, NAIP, DENND4C, NR2C2, B4GALNT2, WDFY3, ZBTB37, MED13L, NCOR1, LRBA, USP24, CRYBG3, NBPF19, SCAF11, LNPEP, VPS13A, ARHGEF12, TET2, HECTD4, BRWD1, SYNE1, VPS13C, DDX17,
BOD1L1, UBR5, PHF3, PPP1R12B, ZNF460, RBM33, GOLGB1, BTAF1, RBM5, BRAF, GOLGA2P5, ZZEF1, CHD6, BAZ2B, REL, BPTF, MPV17L, KAT6A, ELMO1, ERVW-1, RP11-124L9.2, TSHZ2, SMG1P5, THADA, CHD2,
KDM3A, NPIPB4, ZBED6, CHD9, NFAT5, RAPGEF5, ANK3, RNF169, ZNF638, UBR4, RP11-1023L17.1, AP000769.1, PCNX1, PARP8, ANKRD36, HUWE1, SMAD2, UBN2, ATXN7, WDR26, ANKRD17, FRYL, CFLAR, ITSN2, PRRC2C,
ARHGAP32, SETX, WDR7, CCDC125, LRRC37A4P, DNHD1, HECTD1, ZNF207, UNC80, KATNAL2, TUT4, ANKRD12, NF1, RALGAPA2, IGFL4, RP11-848G14.5, MDM4, DICER1, SETD2, STARD9, TEX9, DOP1A, TPR, MYO9A, METTL21AP1,
ATM, MED13, CEP192, RAPGEF6, RBL2, SFMBT2, OGT, HMBOX1, KDM4C, SSH2, TBC1D8, APOL4, DMTF1, SMCHD1, CPLANE1, ARID1B, PRKCH, AHR, MYSM1, ZNF75BP, SPDYE16, HELZ, WASH5P, PDSS1P1, CYB5R4,
CCNL2P1, WNK1, ZNF736, AGO3, RALGAPB, LRRC37A2, PLD1, DOCK4, SP1, DMXL1, TRRAP, PLCG2, RP11-274B21.1, ATG2B, MGA, LDLRAD4, ATR, NSD1, MBNL3, TNRC6B, TRPS1, MBNL1, ZNF670-ZNF695, SBF2, ELK4,
CCSER1, KIF13B, AOPEP, SOS1, ERCC6L2, MKLN1, POLR2J2, ZNF562, DOCK1, ARFGEF2, RBM39, HLA-DQA1, DSC1, SPEN, GIGYF2, PARGP1, USP15, IL16, NCOA1, USF3, GATAD2B, PFN1P2, RP11-453N18.1, GADL1, AC026348.1,
BDP1, RC3H1, BCAS3, STAG3, RIC1, TCP11L2, ZC3H6, MYORG, VAV3, DIP2B, PIK3R1, ZNF493, BRD10, XRN1, SYNRG, CECR7, SON, SPAG9, ZNF91, DENND4A, SECISBP2, ELF2, RICTOR, TARBP1, RP11-17E4.1,
MEGF11, CCDC144BP, GAB1, AHNAK, PLXDC2, CLASP2, AL023806.1, AC069063.1, RANBP2, CLASP1, PHF14, RESF1, FNBP4, DYNC2H1, NFATC2, ENOSF1, NEBL, KCNB1, VPS13B, RNF213, FANCC, ABCA9, RP11-484L7.2, TOGARAM1, TRIP12,
ST8SIA4, HELB, RIF1, KDM5A, MEF2A, SECISBP2L, ITPR1, ZNF782, MARF1, AKAP11, ABCA6, RP11-155N3.4, ALPK1, PRR14L, U51561.1, ZNF621, CYLD, STK33, AC008072.1, SNX18P3, CENPC, SF3B1, RGPD5, FNTA, VWA8,
AP000347.2, TMEM131, MTR, ABCC9, TTC17, TTC34, POLR2J3, JAML, SHROOM4, HERC2P9, ERAP1, AC024560.3, KTN1, CD74, PIK3C3, CAPS2, MPEG1, TRIM66, TAS2R30, CNTRL, ZNF442, ZEB2, ABCA12, GPATCH2L, KDM7A

Transcription factor: ASH1L (ASH1 like histone lysine methyltransferase)
